# Y chromosome

Organism: Sus scrofa
Source: Gene Ontology annotations
Aspect: cellular component
Evidence codes: IEA electronic annotation

The sex chromosome present in males of species in which the male is the heterogametic sex; generally, the sex chromosome that pairs with the X chromosome in the heterogametic sex. The Y chromosome is absent from the cells of females and present in one copy in the somatic cells of males.

Genes annotated directly (2):
- CDK2 (cyclin dependent kinase 2): located in, IEA
- SIN3B (SIN3 transcription regulator family member B): located in, IEA

Identifier: GO:0000806
Parent terms: is a sex chromosome
